Relations of Homo sapiens NRSN1 in curated interaction databases, through Pathway Commons

NRSN1 interacts with A2ML1 (BioGRID) [PMID 33961781]; ABHD14A (BioGRID) [PMID 33961781]; ACVR1 (BioGRID) [PMID 33961781]; ACVR2A (BioGRID) [PMID 33961781]; AGR2 (BioGRID) [PMID 33961781]; AHNAK2 (BioGRID) [PMID 33961781]; ALOXE3 (BioGRID) [PMID 33961781]; ANKRD13D (BioGRID) [PMID 33961781]; ANXA8 (BioGRID) [PMID 33961781]; APLP2 (BioGRID) [PMID 33961781]; APP (BioGRID) [PMID 33961781]; APPL1 (BioGRID) [PMID 33961781]; ARHGAP1 (BioGRID) [PMID 33961781]; B4GALT3 (BioGRID) [PMID 33961781]; B4GALT5 (BioGRID) [PMID 33961781]; B4GALT6 (BioGRID) [PMID 33961781]; BAG3 (BioGRID) [PMID 33961781]; BCAM (BioGRID) [PMID 33961781]; BET1 (BioGRID) [PMID 33961781]; BET1L (BioGRID) [PMID 33961781]; BMPR2 (BioGRID) [PMID 33961781]; C1orf43 (BioGRID) [PMID 33961781]; C2CD2L (BioGRID) [PMID 33961781]; C3 (BioGRID) [PMID 33961781]; C4A (BioGRID) [PMID 33961781].
NRSN1 interacts with CALML3 (BioGRID) [PMID 33961781]; CALML5 (BioGRID) [PMID 33961781]; CANT1 (BioGRID) [PMID 33961781]; CAPN15 (BioGRID) [PMID 33961781]; CBR1 (BioGRID) [PMID 33961781]; CCDC50 (BioGRID) [PMID 33961781]; CD320 (BioGRID) [PMID 33961781]; CHST11 (BioGRID) [PMID 33961781]; CHST14 (BioGRID) [PMID 33961781]; CHSY1 (BioGRID) [PMID 33961781]; CKAP4 (BioGRID) [PMID 33961781]; CLSTN3 (BioGRID) [PMID 33961781]; CST6 (BioGRID) [PMID 33961781]; CTSF (BioGRID) [PMID 33961781]; CTSV (BioGRID) [PMID 33961781]; DNAJB5 (BioGRID) [PMID 33961781]; DNAJB6 (BioGRID) [PMID 33961781]; DSC2 (BioGRID) [PMID 33961781]; DSC3 (BioGRID) [PMID 33961781]; DSG3 (BioGRID) [PMID 33961781]; EFNB1 (BioGRID) [PMID 33961781]; EGFL7 (BioGRID) [PMID 33961781]; ENDOU (BioGRID) [PMID 33961781]; EPHA5 (BioGRID) [PMID 33961781]; EPHB4 (BioGRID) [PMID 33961781].
NRSN1 interacts with ERI3 (BioGRID) [PMID 33961781]; EXT1 (BioGRID) [PMID 33961781]; EXTL2 (BioGRID) [PMID 33961781]; FAM171A1 (BioGRID) [PMID 33961781]; FAM171A2 (BioGRID) [PMID 33961781]; FAM83D (BioGRID) [PMID 33961781]; FATE1 (IntAct/BioGRID) [PMID 25416956]; FCGBP (BioGRID) [PMID 33961781]; FCGR1A (IntAct/BioGRID) [PMID 32296183]; FGFR1 (BioGRID) [PMID 33961781]; FGFR4 (BioGRID) [PMID 33961781]; FGFRL1 (BioGRID) [PMID 33961781]; FURIN (BioGRID) [PMID 33961781]; FUT8 (BioGRID) [PMID 33961781]; GLG1 (BioGRID) [PMID 33961781]; GOLIM4 (BioGRID) [PMID 33961781]; GOLM1 (BioGRID) [PMID 33961781]; GPA33 (IntAct/BioGRID) [PMID 32296183]; GSDMA (BioGRID) [PMID 33961781]; H2AC20 (BioGRID) [PMID 33961781]; HGFAC (BioGRID) [PMID 33961781]; HGS (BioGRID) [PMID 33961781]; HS6ST1 (BioGRID) [PMID 33961781]; HS6ST2 (BioGRID) [PMID 33961781]; HSPB8 (BioGRID) [PMID 33961781].
NRSN1 interacts with IDH2 (BioGRID) [PMID 33961781]; IFNGR1 (BioGRID) [PMID 33961781]; IGLL5 (BioGRID) [PMID 33961781]; IGSF8 (BioGRID) [PMID 33961781]; IL13RA1 (BioGRID) [PMID 33961781]; IL1RAP (BioGRID) [PMID 33961781]; IVL (BioGRID) [PMID 33961781]; JUP (BioGRID) [PMID 33961781]; KIAA0319L (BioGRID) [PMID 33961781]; KLK10 (BioGRID) [PMID 33961781]; KLK6 (BioGRID) [PMID 33961781]; LCN2 (BioGRID) [PMID 33961781]; LCP1 (BioGRID) [PMID 33961781]; LDLR (BioGRID) [PMID 33961781]; LGALS7 (BioGRID) [PMID 33961781]; LGALS7B (BioGRID) [PMID 33961781]; LGR4 (BioGRID) [PMID 33961781]; LRIG3 (BioGRID) [PMID 33961781]; LRP10 (BioGRID) [PMID 33961781]; LRP12 (BioGRID) [PMID 33961781]; LRP5 (BioGRID) [PMID 33961781]; LTBP1 (BioGRID) [PMID 33961781]; LYVE1 (IntAct/BioGRID) [PMID 32296183]; MACROH2A1 (BioGRID) [PMID 33961781]; MAN1A1 (BioGRID) [PMID 33961781].
NRSN1 interacts with MAN1A2 (BioGRID) [PMID 33961781]; MET (BioGRID) [PMID 33961781]; MGAT5 (BioGRID) [PMID 33961781]; MINDY1 (BioGRID) [PMID 33961781]; MLF1 (BioGRID) [PMID 33961781]; MTCH2 (BioGRID) [PMID 33961781]; MYADM (BioGRID) [PMID 33961781]; NAGK (BioGRID) [PMID 33961781]; NBR1 (BioGRID) [PMID 33961781]; NDFIP1 (BioGRID) [PMID 33961781]; NDFIP2 (BioGRID) [PMID 33961781]; NDRG1 (BioGRID) [PMID 33961781]; NDRG2 (BioGRID) [PMID 33961781]; NRP2 (BioGRID) [PMID 33961781]; PACC1 (BioGRID) [PMID 33961781]; PAQR3 (BioGRID) [PMID 33961781]; PCDH10 (BioGRID) [PMID 33961781]; PKP1 (BioGRID) [PMID 33961781]; PPP2R5A (BioGRID) [PMID 33961781]; PPP2R5B (BioGRID) [PMID 33961781]; PPP2R5C (BioGRID) [PMID 33961781]; PPP2R5D (BioGRID) [PMID 33961781]; PRELID1 (BioGRID) [PMID 33961781]; PRTG (BioGRID) [PMID 33961781]; PSMD10 (BioGRID) [PMID 33961781].
NRSN1 interacts with PTPN23 (BioGRID) [PMID 33961781]; PTPRS (BioGRID) [PMID 33961781]; PTPRU (BioGRID) [PMID 33961781]; PUSL1 (BioGRID) [PMID 33961781]; RAB1A (BioGRID) [PMID 33961781]; RABEP1 (BioGRID) [PMID 33961781]; RABEP2 (BioGRID) [PMID 33961781]; RABGEF1 (BioGRID) [PMID 33961781]; RELT (BioGRID) [PMID 33961781]; RHBDD1 (BioGRID) [PMID 33961781]; RHBDF2 (BioGRID) [PMID 33961781]; RNF111 (BioGRID) [PMID 33961781]; RNF115 (BioGRID) [PMID 33961781]; RNF149 (BioGRID) [PMID 33961781]; RNF24 (IntAct/BioGRID) [PMID 32296183]; S100A2 (BioGRID) [PMID 33961781]; S100A7A (BioGRID) [PMID 33961781]; SARAF (BioGRID) [PMID 33961781]; SDR16C5 (BioGRID) [PMID 33961781]; SERPINA3 (BioGRID) [PMID 33961781]; SERPINA9 (BioGRID) [PMID 33961781]; SERPINB4 (BioGRID) [PMID 33961781]; SGCE (BioGRID) [PMID 33961781]; SIPA1L2 (BioGRID) [PMID 33961781]; SLC20A2 (BioGRID) [PMID 33961781].
NRSN1 interacts with SPACA1 (IntAct/BioGRID) [PMID 32296183]; SPINK1 (HPRD) [PMID 1870127]; ST8SIA4 (BioGRID) [PMID 33961781]; STX10 (BioGRID) [PMID 33961781]; STX12 (BioGRID) [PMID 33961781]; STX3 (BioGRID) [PMID 33961781]; STX4 (BioGRID) [PMID 33961781]; STX6 (BioGRID) [PMID 33961781]; STXBP3 (BioGRID) [PMID 33961781]; TAX1BP1 (BioGRID) [PMID 33961781]; TBC1D2B (BioGRID) [PMID 33961781]; TF (BioGRID) [PMID 33961781]; TMEM106C (IntAct/BioGRID) [PMID 32296183]; TMEM59 (BioGRID) [PMID 33961781]; TMEM59L (BioGRID) [PMID 33961781]; TNFSF9 (BioGRID) [PMID 33961781]; TNIP1 (BioGRID) [PMID 33961781]; TOM1L1 (BioGRID) [PMID 33961781]; TOR1B (BioGRID) [PMID 33961781]; TPST2 (BioGRID) [PMID 33961781]; TRIM29 (BioGRID) [PMID 33961781]; TYMP (BioGRID) [PMID 33961781]; UBB (BioGRID) [PMID 33961781]; ULBP3 (BioGRID) [PMID 33961781]; VAMP3 (BioGRID) [PMID 33961781].
NRSN1 interacts with VIM (BioGRID) [PMID 33961781]; ZDHHC9 (BioGRID) [PMID 33961781]; ZNF185 (BioGRID) [PMID 33961781]; ZNRF3 (BioGRID) [PMID 33961781].